Organism: Homo sapiens
Source: Harmonizome dataset Pathway Commons Protein-Protein Interactions
Set type: interacting protein
Association: protein-protein associations from low-throughput or high-throughput protein-protein interaction data
Measurement: association by data aggregation

Genes (615):
ACACA ACADM ACOX1 ACTA2 ACTB ACTBL2 ACTN1 AGL AGO1 AGO2 AHCY AHNAK AIFM1 AKAP9 ALB ALDH2 ALDH3A2 ALDH9A1 ALDOC ALYREF AMOT AMPD1 ANK2 ANKZF1 ANXA1
ANXA2 ANXA4 ANXA7 APOBEC3B ARF1 ARG1 ARRB2 ATG3 ATG4B ATG7 ATP1A2 ATP5F1A ATP5F1B ATP5F1C ATP5MG ATP5PO BAG4 BAIAP2L1 BCAS2 BCKDHA BICD2 BRIX1 BUB3 C18orf32 C1QBP
C8orf33 CAD CALML5 CALR CANX CAPZB CARM1 CAT CBR3 CBS CCT2 CCT3 CCT4 CCT8 CDC5L CDK4 CEP170B CFL1 CHD4 CIRBP CKB CLIC1 CLTC CLTCL1 CNN3
COA6 COXFA4 CPSF1 CPSF6 CRKL CSTB CTPS1 CTSA CTSD CUL3 CYP2C8 CYP4Z2P DAP3 DAZAP1 DCD DDB1 DDOST DDX1 DDX17 DDX21 DDX24 DDX27 DDX3X DDX5 DFFA
DGAT2L7P DHX15 DHX30 DHX57 DHX9 DIAPH1 DKC1 DLAT DLD DNAAF4 DNAJA1 DNAJB1 DNAJC10 DOK1 DSC2 DSG1 DSP DUT ECH1 EEF1A1 EEF1A2 EEF1B2 EEF1G EEF2 EFTUD2
EIF3A EIF3C EIF3D EIF3E EIF3H EIF3K EIF3L EIF4A1 EIF5A EIF5A2 EIF6 ELAVL1 ENO1 ENO2 EPDR1 EPPK1 EWSR1 EXOSC1 EXOSC10 EXOSC2 EXOSC4 EXOSC9 EZR F7 FAM91A1
FASN FAU FBL FLCN FLG2 FLNA FLNB FTSJ3 FUS G3BP1 GABARAP GABARAPL1 GABARAPL2 GAPDH GAR1 GART GFAP GFPT1 GLA GMPPA GNL3 GOLGA1 GPC4 GPC6 GRSF1
GRWD1 GSN GSTP1 GTF2I GYG1 GYS1 GYS2 H1-0 H1-10 H1-2 H2AC4 H2AZ2 H2BC13 H2BC21 H4C6 HACD3 HADHA HADHB HAT1 HLA-B HNRNPA0 HNRNPA1 HNRNPA2B1 HNRNPA3 HNRNPAB
HNRNPC HNRNPD HNRNPDL HNRNPF HNRNPH1 HNRNPH2 HNRNPH3 HNRNPK HNRNPL HNRNPM HNRNPR HNRNPU HNRNPUL1 HP1BP3 HPRT1 HSD17B10 HSD17B4 HSDL2 HSP90AA1 HSP90AA2P HSP90AB1 HSP90B1 HSPA1B HSPA1L HSPA4
HSPA5 HSPA6 HSPA7 HSPA8 HSPA9 HSPB1 HSPD1 HSPE1 HSPH1 IARS1 IFT122 IGF2BP1 IGF2BP2 IGF2BP3 IGHG2 IGHM IGKV1-5 ILF2 ILF3 IMPDH2 IPO5 JUP KARS1 KBTBD6 KCNH2
KEAP1 KHSRP KRT1 KRT10 KRT13 KRT14 KRT16 KRT17 KRT2 KRT24 KRT3 KRT33B KRT4 KRT5 KRT6A KRT6B KRT6C KRT71 KRT75 KRT76 KRT77 KRT82 KRT85 KRT9 KYAT3
LARP1 LDHA LETM2 LGALS3BP LGALS7B LGMN LIMD1 LLGL1 LMNA LRRC15 LSM2 LYAR MAP1LC3B MAP1LC3C MAP3K5 MAP3K6 MAST3 MATR3 MCM3 MCM4 MCM5 MDH2 MIF MLF2 MOV10
MPP2 MSH6 MTDH MTHFD1 MTREX MYBBP1A MYH9 MYL6 NACA NAP1L1 NBR1 NCOA7 NEDD4 NEK9 NIF3L1 NIP7 NIPSNAP1 NIPSNAP2 NKRF NME1 NOP2 NPM1 NSMAF NUCLEOLIN NUDT1
NUDT16L1 NUDT21 NUP210 NUP214 NUP88 NXF1 OSBPL3 PABPC1 PABPC4 PABPN1 PAICS PARS2 PCBD1 PCBP1 PCBP2 PDHB PDIA3 PDIA6 PDXK PFN1 PFN2 PGAM2 PGK1 PHB1 PHGDH
PIK3CG PIP PKM PKP1 PLEC PLOD1 PLOD3 PLRG1 PLS3 POF1B POFUT2 POLE POLE3 POLR1A POLR2A PPA1 PPIA PPP1CC PPP2CA PPP2R1A PPP2R2B PRDX1 PRDX2 PRDX3 PRDX4
PRDX6 PRH2 PRKAA1 PRKAA2 PRKAB1 PRKAB2 PRKAG1 PRKAG2 PRKCI PRKCZ PRKDC PRMT1 PRMT5 PRPF19 PRPF38B PRPF39 PRPF6 PRPH PRRC2C PSMA6 PSMB1 PSMB2 PSMB5 PSMC3 PSMC4
PSME3 PTBP1 PUF60 PWP1 QPCT RAB15 RAB1A RAB33B RAB39A RAB3GAP2 RAB7A RANBP6 RB1CC1 RBBP4 RBBP6 RBM14 RBM28 RBM34 RBM39 RBMXL2 RCBTB1 RCC2 RCN2 RDX RFC5
RNMT RO60 RPF2 RPL10 RPL10A RPL10L RPL11 RPL12 RPL13 RPL13A RPL14 RPL15 RPL18 RPL18A RPL19 RPL21 RPL22 RPL23 RPL23A RPL24 RPL26L1 RPL27 RPL28 RPL3 RPL30
RPL31 RPL36 RPL37A RPL4 RPL5 RPL6 RPL7A RPL7L1 RPL8 RPLP0 RPLP1 RPLP2 RPN1 RPS10 RPS13 RPS14 RPS15A RPS16 RPS17 RPS18 RPS19 RPS2 RPS20 RPS23 RPS24
RPS25 RPS3 RPS4X RPS5 RPS6 RPS7 RPS8 RPS9 RPTN RRP1 RRS1 RSL1D1 RTCB RUVBL2 S100A11 S100A16 S100A8 S100A9 SAMHD1 SDHA SDHB SEC23A SEC23B SEC24A SEC24B
SEC24C SERBP1 SERPINB13 SERPINB2 SERPINB3 SERPINB4 SF3A3 SF3B1 SF3B3 SFN SFPQ SH3PXD2A SLC25A3 SLC25A5 SLC25A6 SLK SMARCB1 SMC1A SMG6 SNRNP200 SNRNP70 SNRPA SNRPB SNRPC SNRPD1
SNRPD2 SNRPD3 SNRPE SNRPG SPTAN1 SPTBN1 SQSTM1 SRP14 SRRM2 SRRT SRSF1 SRSF10 SRSF3 SRSF5 SRSF7 SSB SSBP1 SSR4 STBD1 STIM1 STIM2 SUPT16H SYNCRIP TAF15 TAGLN2
TBC1D15 TBC1D2B TCP1 TEFM TENM3 TEX10 TF TFG TGM1 THOC6 TIA1 TIAL1 TIMM50 TMED10 TMEM160 TNRC6B TOE1 TOP1 TPI1 TRA2A TRAP1 TRIM21 TSR1 TSR2 TUBA1C
TUBA4A TUBB TUBB1 TUBB2A TUBB4B TUFM TXN U2AF1 U2AF2 U2SURP UBA52 UBC ULK1 UNC80 VDAC2 VIM VTN WBP2 WDFY3 WDR11 WDR45B WDR77 WDR82 XRCC5 XRCC6
XRN2 YAE1 YBX1 YBX3 YTHDC2 YTHDF2 YWHAB YWHAE YWHAQ YWHAZ ZC3H4 ZC3HAV1L ZNF510 ZNF768 ZNRD2

Set: FNIP1
folliculin interacting protein 1.  (NCBI Entrez Gene Database, 96459)
Link: http://www.ncbi.nlm.nih.gov/gene/96459
